# cell-cell self recognition

Organism: Saccharomyces cerevisiae S288C
Source: Gene Ontology annotations
Aspect: biological process
Evidence codes: IDA direct assay

A cell-cell recognition process by which a cell distinguishes between self and non self during cooperative behavior, such as early development.

Genes annotated directly (1):
- FLO11 (Flo11p): involved in, IDA PMID:25960408; IDA PMID:32286952

Identifier: GO:0097656
Parent terms: is a cell-cell recognition
